Visual fixation instability
Homo sapiens, Human Phenotype Ontology gene annotations

A deficit in the ability to fixate eye movements in order to stabilize images on the retina

Identifier: HP:0025405
Synonyms: Instability of ocular fixation
Parent terms: is a Abnormal visual fixation

Genes with this phenotype in their diseases (16):
- ASAH1 (N-acylsphingosine amidohydrolase 1): Farber disease (ORPHA:333, occasional)
- MAB21L1 (mab-21 like 1): Cerebello-oculo-facio-genital syndrome (ORPHA:495875, occasional)
- AMPD2 (adenosine monophosphate deaminase 2): pontocerebellar hypoplasia type 9 (OMIM:615809, 7/8)
- RNF13 (ring finger protein 13): RNF13-related severe early-onset epileptic encephalopathy (ORPHA:544503, frequent)
- CLCN3 (Cl-/H+ antiporter 3): neurodevelopmental disorder with seizures and brain abnormalities (OMIM:619517, 2/2)
- ANKH (ANKH inorganic pyrophosphate transport regulator): craniometaphyseal dysplasia, autosomal dominant (OMIM:123000, 1/1)
- PET100 (PET100 cytochrome c oxidase chaperone): mitochondrial complex IV deficiency, nuclear type 12 (OMIM:619055)
- CCDC88A (coiled-coil and HOOK domain protein 88A): PEHO-like syndrome (OMIM:617507, 3/3)
- TEFM (transcription elongation factor, mitochondrial): combined oxidative phosphorylation deficiency 58 (OMIM:620451, 1/1)
- ASPA (aspartoacylase): Severe Canavan disease (ORPHA:314911, very frequent)
- OPA1 (OPA1 mitochondrial dynamin like GTPase): mitochondrial DNA depletion syndrome 14 (OMIM:621481, 1/1)
- ITPR1 (inositol 1,4,5-trisphosphate receptor type 1): Spinocerebellar ataxia type 29 (ORPHA:208513, occasional)
- SLC39A8 (solute carrier family 39 member 8): SLC39A8-CDG (ORPHA:468699, frequent)
- CLP1 (cleavage factor polyribonucleotide kinase subunit 1): Pontocerebellar hypoplasia type 10 (ORPHA:411493, occasional)
- LIM2 (lens intrinsic membrane protein 2): cataract 19 multiple types (OMIM:615277, 1/1)
- VPS4A (vacuolar protein sorting 4 homolog A): cerebellar hypoplasia-intellectual disability-congenital microcephaly-dystonia-anemia-growth retardation syndrome (OMIM:619273, 3/6)
